Phenotype: abnormal stria vascularis morphology
Species: Mus musculus
Database: Mouse Genome Informatics, Mammalian Phenotype annotations of single-gene genotypes
Description: any structural anomaly in the stratified, secretory epithelium which lines the upper part of the cochlear spiral ligament and maintains potassium ion homeostasis in the endolymph; stria vascularis normally consists of marginal, intermediate, and basal cells: basal and marginal cell tight junctions preclude paracellular diffusion into and out of the intrastrial space while basal and intermediate cells secrete into this space potassium ions derived from fibrocytes through gap junctions
Identifier: MP:0000048
Synonyms: abnormal psalterial cord morphology; abnormal stria vascularis ductus cochlearis morphology; abnormal vascular stripe morphology
Parent terms: is a abnormal scala media morphology
Child terms with annotated genes: stria vascularis degeneration (16); thin stria vascularis (10); abnormal strial basal cell morphology (5); abnormal strial marginal cell morphology (9); abnormal strial intermediate cell morphology (10); abnormal stria vascularis vasculature morphology (9)

Genes whose perturbation gives this phenotype (34):
- Ap3d1 (adaptor-related protein complex 3, delta 1 subunit): Ap3d1<mh>/Ap3d1<mh> PMID:4448900
- Apoe (apolipoprotein E): Apoe<tm1Unc>/Apoe<tm1Unc> PMID:16051453
- Cdh23 (cadherin related 23 (otocadherin)): Cdh23<v-df>/Cdh23<v-df>
- Cldn11 (claudin 11): Cldn11<tm1Sts>/Cldn11<tm1Sts> PMID:15456848
- Col4a3 (collagen, type IV, alpha 3): Col4a3<tm1Dec>/Col4a3<tm1Dec> PMID:9682811; Col4a3<tm1Dec>/Col4a3<tm1Dec> PMID:15855646
- cosa: cosa/cosa PMID:11769544
- Ednrb (endothelin receptor type B): Ednrb<WS4>/Ednrb<WS4> PMID:11773966; Ednrb<s-l>/Ednrb<s-l> PMID:6049665
- Espn (espin): Espn<je>/Espn<je>
- Fas (Fas cell surface death receptor): Fas<lpr>/Fas<lpr> PMID:1416659; Fas<lpr>/Fas<lpr> PMID:2708160
- Fzd4 (frizzled class receptor 4): Fzd4<tm1Nat>/Fzd4<tm1Nat> PMID:15035989
- Gjb6 (gap junction protein, beta 6): Gjb6<tm1Kwi>/Gjb6<tm1Kwi> PMID:17400755
- Hgf (hepatocyte growth factor): Hgf<tm1Tbf>/Hgf<tm1Tbf> PMID:32152201
- hml: hml/hml PMID:21179397
- Kcne1 (potassium voltage-gated channel, Isk-related subfamily, member 1): Kcne1<tm1Sfh>/Kcne1<tm1Sfh> PMID:8982171
- Kcnj10 (potassium inwardly-rectifying channel, subfamily J, member 10): Kcnj10<tm1Lst>/Kcnj10<tm1Lst> PMID:12618319
- Kcnq1 (potassium voltage-gated channel, subfamily Q, member 1): Kcnq1<tm1Apf>/Kcnq1<tm1Apf> PMID:15891643
- Kit (Kit proto-oncogene receptor tyrosine kinase): Kit<W-v>/Kit<W-v> PMID:5473311; Kit<Wads>/Kit<Wads> PMID:15731517; Kit<W-v>/Kit<W-v> PMID:1490901
- Marveld2 (MARVEL (membrane-associating) domain containing 2): Marveld2<tm1.1Sria>/Marveld2<tm1.1Sria> PMID:23979167
- Mcoln3 (mucolipin 3): Mcoln3<Va>/Mcoln3<+>; Mcoln3<Va>/Mcoln3<Va>
- Mitf (melanogenesis associated transcription factor): Mitf<Mi-wh>/Mitf<Mi-wh> PMID:4392283; Mitf<Mi>/Mitf<Mi> PMID:4392283; Mitf<Mi>/Mitf<+> PMID:4392283; 1 more
- Myo15a (myosin XVA): Myo15a<sh2>/Myo15a<sh2>
- Pax2 (paired box 2): Pax2<tm1Pgr>/Pax2<tm1Pgr> PMID:15242798
- Pou1f1 (POU domain, class 1, transcription factor 1): Pou1f1<dw>/Pou1f1<dw> PMID:19176829
- Pou3f4 (POU domain, class 3, transcription factor 4): Pou3f4<sdl>/Pou3f4<sdl> PMID:23606368
- pvt: pvt/pvt
- S1pr2 (sphingosine-1-phosphate receptor 2): S1pr2<tm1Rlp>/S1pr2<tm1Rlp> PMID:17284444
- Scarb2 (scavenger receptor class B, member 2): Scarb2<tm1Psa>/Scarb2<tm1Psa> PMID:12620969
- Slc12a2 (solute carrier family 12, member 2): Slc12a2<sy-ns>/Slc12a2<sy-ns> PMID:10401008; Slc12a2<tm1Ges>/Slc12a2<tm1Ges> PMID:10480906
- Slc26a4 (solute carrier family 26, member 4): Slc26a4<em1Jgao>/Slc26a4<em1Jgao> PMID:31155292
- Slc4a7 (solute carrier family 4, sodium bicarbonate cotransporter, member 7): Slc4a7<tm1Krtz>/Slc4a7<tm1Krtz> PMID:12808454
- Tbx1 (T-box 1): Tbx1<nmf219>/Tbx1<nmf219> PMID:31550482
- Tmc1 (transmembrane channel-like gene family 1): Tmc1<dn>/Tmc1<dn>
- Tmprss3 (transmembrane protease, serine 3): Tmprss3<m1Ingm>/Tmprss3<m1Ingm> PMID:21454591
- Tyrp1 (tyrosinase-related protein 1): Tyrp1<B-lt>/Tyrp1<+> PMID:8248019

Further genes annotated to more specific terms (14):
Grxcr1, Lama2, Lrp2, mix, Mpv17, Myo6, Myo7a, Ndp, Polg, Pou4f3, Slc7a8, Sod1, Tspan12, Wfs1
